Organism: Xenopus tropicalis
Source: Gene Ontology annotations
Aspect: molecular function
Evidence codes: ISS sequence or structural similarity

Genes annotated directly (1):
- aifm2 (AIF family member 2): enables, ISS (has input phylloquinone; has output phyllohydroquinone); ISS (has input menatetrenone; has output CHEBI:193091)

Further genes annotated to more specific terms (20):
- mt-nd3
- ndufs8 (NADH:ubiquinone oxidoreductase core subunit S8)
- mt-nd4l
- ND3 (NADH dehydrogenase subunit 3)
- mt-nd5
- mt-nd6
- mt-nd1
- tp53i3 (tumor protein p53 inducible protein 3)
- ndufa10 (NADH:ubiquinone oxidoreductase subunit A10)
- ndufv2 (NADH:ubiquinone oxidoreductase core subunit V2)
- nqo1 (NAD(P)H dehydrogenase, quinone 1)
- rtn4ip1 (reticulon 4 interacting protein 1)
- ndufs7 (NADH:ubiquinone oxidoreductase core subunit S7)
- cryz (crystallin zeta)
- ndufs1 (NADH:ubiquinone oxidoreductase core subunit S1)
- mt-nd4
- ndufs3 (NADH:ubiquinone oxidoreductase core subunit S3)
- mt-nd2
- ndufv1 (NADH:ubiquinone oxidoreductase core subunit V1)
- ndufs2 (NADH:ubiquinone oxidoreductase core subunit S2)

GO term: oxidoreductase activity, acting on NAD(P)H, quinone or similar compound as acceptor
Catalysis of an oxidation-reduction (redox) reaction in which NADH or NADPH acts as a hydrogen or electron donor and reduces a quinone or a similar acceptor molecule.
Identifier: GO:0016655
Parent terms: is a oxidoreductase activity, acting on NAD(P)H
Child terms with annotated genes: NAD(P)H dehydrogenase (quinone) activity (2); quinone reductase (NADPH) activity (2); NADH dehydrogenase (ubiquinone) activity (16)
